GO0016012 sarcoglycan complex
Mus musculus, miEAA, miRWalk GO mature

microRNAs (3):
mmu-miR-301b-3p, mmu-miR-19b-3p, mmu-miR-34c-5p
